# Fat-plasma cell

Organism: Homo sapiens
Source: Harmonizome dataset Tabula Sapiens Gene-Cell Associations
Set type: cell type
Association: gene-cell type associations by differential expression of gene across cell types
Measurement: gene expression by RNA-seq

plasma cell from fat associated with CL_0000786 (Tabula Sapiens)

Genes (100):
- IL12B (interleukin 12B)
- JSRP1 (junctional sarcoplasmic reticulum protein 1)
- SPAG4 (sperm associated antigen 4)
- DERL3 (derlin 3)
- DNAAF1 (dynein axonemal assembly factor 1)
- MZB1 (marginal zone B and B1 cell specific protein)
- PLA2G2D (phospholipase A2 group IID)
- JCHAIN (joining chain of multimeric IgA and IgM)
- FKBP11 (FKBP prolyl isomerase 11)
- TTN (titin)
- PRPS2 (phosphoribosyl pyrophosphate synthetase 2)
- TPM1 (tropomyosin 1)
- TXNDC5 (thioredoxin domain containing 5)
- MEI1 (meiotic double-stranded break formation protein 1)
- HBA2 (hemoglobin subunit alpha 2)
- LAMP3 (lysosome associated membrane protein 3)
- KHK (ketohexokinase)
- ASB2 (ankyrin repeat and SOCS box containing 2)
- SLC8A1 (solute carrier family 8 member A1)
- CSTB (cystatin B)
- CPNE5 (copine 5)
- RAB11FIP3 (RAB11 family interacting protein 3)
- GATM (glycine amidinotransferase)
- SEC11C (SEC11 homolog C, signal peptidase complex subunit)
- TMEM38A (transmembrane protein 38A)
- BAMBI (BMP and activin membrane bound inhibitor)
- SLC25A4 (solute carrier family 25 member 4)
- MMP15 (matrix metallopeptidase 15)
- LDB3 (LIM domain binding 3)
- APOC1 (apolipoprotein C1)
- CNFN (cornifelin)
- COL11A2 (collagen type XI alpha 2 chain)
- ACP5 (acid phosphatase 5, tartrate resistant)
- LAPTM4B (lysosomal protein transmembrane 4 beta)
- HSPB7 (heat shock protein family B (small) member 7)
- CRYAB (crystallin alpha B)
- GSTM3 (glutathione S-transferase mu 3)
- EMC10 (ER membrane protein complex subunit 10)
- ATP1B2 (ATPase Na+/K+ transporting subunit beta 2)
- NAV1 (neuron navigator 1)
- AKR1B1 (aldo-keto reductase family 1 member B)
- ABCG2 (ATP binding cassette subfamily G member 2 (JR blood group))
- CLIC3 (CLIC family member 3)
- FILIP1 (filamin A interacting protein 1)
- CD38 (CD38 molecule)
- LRRK2 (leucine rich repeat kinase 2)
- PKP2 (plakophilin 2)
- WNT5B (Wnt family member 5B)
- CRYL1 (crystallin lambda 1)
- PLN (phospholamban)
- SLC22A31 (solute carrier family 22 member 31)
- ITGA8 (integrin subunit alpha 8)
- ISYNA1 (inositol-3-phosphate synthase 1)
- GCHFR (GTP cyclohydrolase I feedback regulator)
- FDX1 (ferredoxin 1)
- DENND5B (DENN domain containing 5B)
- PPP1R12B (protein phosphatase 1 regulatory subunit 12B)
- SNTA1 (syntrophin alpha 1)
- C1QB (complement C1q B chain)
- FADS2 (fatty acid desaturase 2)
- KCNK7 (potassium two pore domain channel subfamily K member 7)
- ABCB9 (ATP binding cassette subfamily B member 9)
- PTCH2 (patched 2)
- KCNH2 (potassium voltage-gated channel subfamily H member 2)
- TMOD1 (tropomodulin 1)
- MDH1 (malate dehydrogenase 1)
- HOPX (HOP homeobox)
- PSAT1 (phosphoserine aminotransferase 1)
- BRSK1 (BR serine/threonine kinase 1)
- PIM2 (Pim-2 proto-oncogene, serine/threonine kinase)
- ESR1 (estrogen receptor 1)
- SC5D (sterol-C5-desaturase)
- MUC12 (mucin 12, cell surface associated)
- RAMP1 (receptor activity modifying protein 1)
- NES (nestin)
- DPF3 (double PHD fingers 3)
- SLAMF7 (SLAM family member 7)
- TET1 (tet methylcytosine dioxygenase 1)
- PLIN1 (perilipin 1)
- MYH11 (myosin heavy chain 11)
- CCDC141 (coiled-coil domain containing 141)
- QPRT (quinolinate phosphoribosyltransferase)
- TMEM52 (transmembrane protein 52)
- TMEM88 (transmembrane protein 88)
- PDLIM5 (PDZ and LIM domain 5)
- HILPDA (hypoxia inducible lipid droplet associated)
- SYNGR3 (synaptogyrin 3)
- SHMT1 (serine hydroxymethyltransferase 1)
- LAMP5 (lysosome associated membrane protein 5)
- UPK3A (uroplakin 3A)
- BDH2 (3-hydroxybutyrate dehydrogenase 2)
- RGN (regucalcin)
- SV2A (synaptic vesicle glycoprotein 2A)
- TPM2 (tropomyosin 2)
- SPINK2 (serine peptidase inhibitor Kazal type 2)
- TRIM55 (tripartite motif containing 55)
- FTL (ferritin light chain)
- DNAJC12 (DnaJ heat shock protein family (Hsp40) member C12)
- MFAP3L (microfibril associated protein 3 like)
- ACTA2 (actin alpha 2, smooth muscle)
